Pathway: Signaling by Receptor Tyrosine Kinases
Species: Rattus norvegicus
Database: Reactome, Enrichment Map gene sets
Identifier: 10183999
Note: members projected from human orthologs

Genes (391):
Sack1a, Atp6v1e1, Lyn, Sh3kbp1, Vegfd, Polr2i, Ranbp10, Pik3r4, Frs2, Stat5a, Ptpn2, Cilp, Eps15, Atp6v1g2, Srf, Epn1, Rasa1, Nck1, Src, Prr5, Mapk12, Lck, Thbs4, Fgf3, Vegfb,
Lrig1, Fgf22, Mapkap1, Arhgef7, Spry1, Ncf4, Flt3, Tgfa, Pdgfd, Fgf4, Mapkapk3, Aph1a, Abi1, Grb7, Ptprz1, Kl, Pdgfb, Stat6, Fes, Akt2, Flrt1, Ereg, Ubb, Stat1, Chd4,
Trib3, Ptpn6, Aamp, Atp6v0b, Nckap1, Cyfip2, Mapk11, Tns3, Cltc, Ppp2ca, Stat3, Memo1, Esr1, Crkl, Pcsk5, Kdr, Frs3, Cyfip1, Atp6v1g1, Ap2m1, Flt1, Vav3, Col4a2, Gtf2f1, Fgf9,
Pik3ca, Pik3r3, Rab4a, Spint1, Atp6v1b1, Rnf41, LOC120098305, Fgf18, Gab2, Prkaca, Prkacb, Spred1, Rock2, Prkcd, Rps6ka3, Fgf19, Alkal1, Nedd4, Fgf6, Sh2d2a, Ptk2b, Rps6ka1, Egf, Col4a1, Ptk2,
Plat, AC109542.1, Thbs3, Lama4, Sh3gl1, Rictor, Braf, Shc1, Kit, Itgav, Ptpn18, Atp6v0a4, Fgfbp1, Nrg2, Rock1, Fgfbp3, Ltk, Spp1, Ppp2r5d, Calm3, Pak3, Prkcb, Flrt2, Ap2b1, Elmo2,
Erbb2, Flt4, Mtor, Csk, Egr2, Col4a4, Polr2b, Mlst8, Alkal2, Ide, Gipc1, Atp6v0d1, Vegfa, Pgf, Nckap1l, Matk, Shc3, Map2k2, Cybb, Mmp9, Cdc42, Plg, Fgf17, Dusp7, Psen1,
Yes1, Ep300, Met, Shb, Cma1, Stat5b, Akt3, Hgf, Itgb3, Hras, Tgfbr3, Ppp2cb, Fgf10, Wwp1, Tec, Prkca, Dock3, Alk, Fgfr1, Ppp2r1b, Mapk3, Nrp1, Sgk1, Hgfac, Ap2a1,
Areg, Elmo1, Ptpn11, Ncbp2, Atp6v1f, Furin, Cbl, Bcar1, Ntrk1, Ptpn1, Prkce, Mapkapk2, Fgfr2, Dusp6, Klb, Mapk13, Vav2, Itga3, Sh2b2, Ntf3, Ppp2r1a, Fgfr3, Galnt3, Thbs2, Itch,
Hdac1, Yap1, Them4, Sack1b, Hpn, Ranbp9, Megf6, Rap1a, Sh3gl3, Pak1, Fer, Mknk1, Dusp3, Wasf3, Grap2, Atp6v0e2, Ntrk3, Mst1r, Fgf16, Fgf1, Psenen, Sos1, Pxn, Mdk, Rab4b,
Ins1, Ralgds, Stub1, Sphk1, Rac1, Pdpk1, Ptn, Cav1, Atp6v0e1, Fgf23, Pik3r2, Fgf5, Vegfc, Prkcz, Rps6ka5, Ctnnb1, Polr2a, Ubbl1, Pdgfa, Abi2, Sack1d, Ap2s1, Atp6v1a, Fgfrl1, Ywhab,
Igf1, Ncstn, Sh3gl2, Hbegf, Pik3c3, Chek1, Insr, Stam, Hnrnpa1, Atp6v0d2, Irs1, Bdnf, Nab2, Cdh5, Wwox, Atf1, Spry2, Polr2g, Eps15l1, Pik3cb, Pik3r1, Grap, Atp6v1c2, Pdgfra, Btc,
Grb10, Atp6v1h, Kras, Psen2, Ptpru, Nos3, Stam2, Ap2a2, Cyba, Polr2j, Grb2, Tcirg1, Mapk1, Baiap2, Nrg3, Nrp2, Hgs, Pdgfc, Kitlg, Hdac2, Ubc, Shc2, Kidins220, Ptpn3, Diaph1,
Muc20, Itga2, Jak3, Dock7, Igf1r, Irs2, Atp6v1b2, Ntrk2, Pak2, Polr2c, Wasf1, Hspb1, Hsp90aa1, Pdgfrb, Spred2, Rhoa, Gtf2f2, Jup, Ncf2, Fgf7, Ncf1, Crk, Polr2d, Egfr, Polr2e,
Tlr9, Clta, Rap1b, Fyn, Igf2, Map2k1, Ctsd, Cul5, Thbs1, Rps6ka2, Fgfr4, Ncbp1, Jak2, Mapk14, Polr2f, Gab1, Ptpn12, Atp6v0a1, Atp6v0c, Atp6v1g3, Atp6v1c1, Atp6ap1, Nras, Pag1, Rapgef1,
Ptbp1, Usp8, Atp6v1e2, Ngf, Mapk7, Hdac3, Dnal4, Spint2, Fgf2, Nck2, Arf6, Fgf8, Erbb3, Flrt3, Cdc37, Ptprj, Col4a3, Wasf2, Pde3b, Dusp4, Pcsk6, Ntf4, Akt1, Ptk6, Fgf20,
Ptprf, Vrk3, Vav1, Ctnnd1, Mst1, Tns4, Erbb4, Tnk2, Plcg1, Col4a5, Itgb1, Rps27a, Brk1, Atp6v1d, Gga3, Axl
